Organism: Homo sapiens
Source: Harmonizome dataset CCLE Cell Line Gene Mutation Profiles
Set type: cell line
Association: gene-cell line associations by mutation of gene in cell line
Measurement: gene mutation by hybrid capture sequencing

Genes (67):
AAK1 ACACA ACACB ADAM17 ADAM28 ADGRG4 AFF3 AKAP12 AKAP9 ALPK2 BMP4 CDK11B CEP43 CHD1 CLTCL1 CXCL12 DACH1 DDR2 EDN1 EIF4EBP1 EPHA6 ETV1 FBN2 FLI1 FLT4
FN1 FSCB GRIA3 GUCY2C HIF1A HSP90B1 ILK ITIH6 ITPR2 MAF MAMDC4 MAP3K1 MAP3K14 MAPKAPK3 MCM3AP-AS1 MECOM MYCL NCAM1 NEK3 NOTCH4 NR1H2 NSD1 PAX3 PDE4DIP PGR
PRKDC RAPGEF2 RECQL4 RICTOR RPS6KA5 RUNX1T1 SORL1 STK31 STRADA TCF21 TFR2 TLR3 TMEM123 TP63 TSC1 TTN UBE3B

Gene set: HS822T
disease: Ewings sarcoma (Cell Line Ontology, CLO_0004140)
